Organism: Canis lupus familiaris
Source: Gene Ontology annotations
Aspect: biological process
Evidence codes: IEA electronic annotation

Genes annotated directly (1):
- SNAI2 (snail family transcriptional repressor 2): involved in, IEA

GO term: desmosome disassembly
The controlled breakdown of a desmosome. A desmosome is a patch-like intercellular junction found in vertebrate tissues, consisting of parallel zones of two cell membranes, separated by an space of 25-35 nm, and having dense fibrillar plaques in the subjacent cytoplasm.
Identifier: GO:0035921
Synonyms: desmosome dissociation
Parent terms: is a desmosome organization; is a cell-cell junction disassembly
